# severe combined immunodeficiency due to CARMIL2 deficiency

Organism: Homo sapiens
Source: GenCC gene-disease validity submissions

Genes (1):
- CARMIL2 (capping protein regulator and myosin 1 linker 2): moderate (autosomal recessive, Ambry Genetics); definitive (autosomal recessive, ClinGen) PMID:23793062 PMID:27647348; strong (autosomal recessive, Labcorp Genetics (formerly Invitae)) PMID:27647349 PMID:28112205; supportive (autosomal recessive, Orphanet) PMID:27896283 PMID:29226302; 1 more

Identifier: MONDO:0029134
